colon epithelial cell migration
Macaca mulatta, Gene Ontology annotations

The orderly movement of a colonic epithelial cell from one site to another, often during the development of a multicellular organism.

Identifier: GO:0061580
Parent terms: is a intestinal epithelial cell migration
Aspect: biological process
Evidence codes: IEA electronic annotation

Genes annotated directly (1):
- ARSB (arylsulfatase B): involved in, IEA
